Organism: Mus musculus
Source: miEAA, GO Annotations indirect mature

microRNAs (12):
- mmu-miR-24-3p
- mmu-miR-425-5p
- mmu-miR-150-5p
- mmu-miR-34b-5p
- mmu-miR-541-5p
- mmu-miR-5125
- mmu-miR-654-3p
- mmu-miR-1971
- mmu-miR-3110-5p
- mmu-miR-1981-5p
- mmu-miR-9-5p
- mmu-miR-26a-5p

microRNA set: myelin maintenance (GO:0043217)
